Organism: Homo sapiens
Source: Harmonizome dataset Pathway Commons Protein-Protein Interactions
Set type: interacting protein
Association: protein-protein associations from low-throughput or high-throughput protein-protein interaction data
Measurement: association by data aggregation

Genes (7):
- CUL3 (cullin 3)
- EWSR1 (EWS RNA binding protein 1)
- NEDD8 (NEDD8 ubiquitin like modifier)
- SIRT7 (sirtuin 7)
- SUMO1 (small ubiquitin like modifier 1)
- UBC (ubiquitin C)
- WDR5 (WD repeat domain 5)

Set: NLE1
notchless homolog 1 (Drosophila).  (NCBI Entrez Gene Database, 54475)
Link: http://www.ncbi.nlm.nih.gov/gene/54475
